Gene set: SP1
Species: Homo sapiens
Database: Harmonizome dataset Hub Proteins Protein-Protein Interactions
Description: Sp1 transcription factor. The protein encoded by this gene is a zinc finger transcription factor that binds to GC-rich motifs of many promoters. The encoded protein is involved in many cellular processes, including cell differentiation, cell growth, apoptosis, immune responses, response to DNA damage, and chromatin remodeling. Post-translational modifications such as phosphorylation, acetylation, glycosylation, and proteolytic processing significantly affect the activity of this protein, which can be an activator or a repressor. Three transcript variants encoding different isoforms have been found for this gene. [provided by RefSeq, Nov 2014] (NCBI Entrez Gene Database, 6667)
Link: http://www.ncbi.nlm.nih.gov/gene/6667
Set type: hub protein
Association: protein-hub protein associations from aggregated protein-protein interaction data
Measurement: association by data aggregation

Genes (188):
ETS1, DNMT1, NCOR1, NFKB1, PGR, MYCN, POGZ, PPARG, BRCA1, KLF6, PURA, ESRRA, MIS18BP1, MAPK3, CD2, DDX3X, PPP1R13L, TBP, CRX, GATA6, TLX3, HDAC4, DROSHA, ZBTB7B, REL,
GTF2B, SUMO1, SRF, CCND1, GATA1, POU5F1, SREBF2, GABPA, KIF1A, TP53, PSMC5, ABL1, GATA4, HCFC1, DDX5, KLF10, SHC1, PSIP1, CDK2, GATA3, S1PR1, JUN, RMP64, TAF4, TAL1,
HSPA8, PHC2, EXOSC10, MIER1, NUCLEOLIN, SUB1, NR2F1, SRC, LMO2, ESRRG, RELA, ATR, ATM, PFDN5, NFKB2, CTCFL, TBX21, OSBP, MYOD1, RBL1, HSP90AA1, TPI1, RBBP4, SIN3A, MSX1,
ATF7IP2, NAP1L1, BCL11B, OGT, LDB1, HBZ, NFYB, GRB2, HIF1A, CTBP1, UTRN, CDK4, MYC, EP300, REST, EPAS1, CASP3, NANOG, FYN, AHR, PML, SP1, AR, SF3A1, HOXC11,
CHD3, USP39, MEF2D, PRKCZ, EGR1, SRY, ESR1, MAN1A2, CCNA2, E2F1, PARP1, HDAC1, SMARCA4, RARA, NOS3, POU2F1, MYOG, ZBTB7A, CSNK2A1, HDAC2, SKP2, CBX5, E2F2, RNF4, SP4,
E2F3, NCOR2, NFYA, CEBPB, CRK, HDAC3, SYK, BCL6, PRKDC, SFPQ, SENP6, SMAD2, NFYC, AATF, HNF4A, TERT, SMARCC1, NR5A1, SMARCC2, STAT3, RB1, KLF4, SOX8, HTT, SP3,
ARHGAP21, SOX10, BCOR, CCNA1, ESR2, HMGA1, MECP2, MEF2C, MAPK11, MTREX, ATF7IP, ELF1, RXRA, DCAF6, MAPK8, RUNX1, SMAD4, ZBTB16, MAPK14, CABP1, SREBF1, RNF19A, NCK1, ASH2L, MAPK1,
BRCA2, ESRRB, PER3, CREBBP, DMPK, SMAD3, ARNT, PPIG, YY1, UBC, RAD51, CSNK2A2, VHL
